# ZNF267 (zinc finger protein 267)

Organism: Homo sapiens
Source: ChEA3 tissue library, hematopoietic
Content: genes co-expressed with the factor in samples of this tissue

Co-expressed genes (300):
CTD-2139B15.1, SLC26A3, RP11-613F22.6, TMEM14EP, SPACDR, RP11-108K14.8, BTBD10, RP11-1180F24.3, RPS4XP4, AC005779.2, RPL12P20, RP11-758I14.3, TMPRSS9, RP11-136H13.2, AC108059.2, ACTG1P22, RBMX2P3, RP11-671E7.1, ALG1L15P, OR5D2P, RP11-589C21.2, KRTAP4-5, RPS29P13, RP11-321E2.11, RP11-119F7.6,
TRAPPC2P4, CYCSP41, RP11-701B6.1, RP11-163O19.10, AC005539.2, RP3-497J21.1, OR10AE3P, ZNF727, AKAP8P1, CDC42EP3, SNX5, RP11-686D22.2, FABP12, CH17-125A10.1, RP11-324F21.1, FAR1, TBC1D2B, CDK11B, TTC21B, CXADRP1, RP11-170N16.2, OR5J2, MRPS35P3, ZNF33B, ANKRD62P1,
MTND4P20, SNHG28, MNT, GSG1L2, GCHFR, CPO, PLAC9, NOTCH2, VTI1B, C1GALT1P1, ART2P, FANCF, AF213884.1, RP11-453D16.2, TCEA1P1, RP11-294C11.7, RP11-528A4.3, OR5J7P, BTG4, RP11-419L20.2, RP11-1252D15.1, RGS20, NOD2, RCVRN, ZNF705B,
SERPINB9, CTD-2285G11.1, TMEM9B, LAG3, IL17REL, RSAD1, RPL29P23, YRDCP1, RP11-349G13.1, SLC25A1P3, DPRXP5, RPL32P3, DBR1, BTF3P15, RYKP1, RP11-325K19.6, CCNJP1, ZNF705G, GAPDHP26, XXBAC-BPG34I8.3, KRT3, MYH2, RAB43, OTOG, UBE2F-SCLY,
MTND2P2, TRPV6, GLRXP1, HMGN1P12, RPL30P12, CCDC32, RPS11P1, DIS3, RP11-10F11.2, FADS2B, PAX7, YRDCP2, RP11-395G17.1, YES1, RP11-641C17.3, SNF8, HACD4, KRTAP5-8, RP11-507M3.1, ARB2A, RBM22P12, AC009948.7, RP3-339A18.3, CDC14B, LINC02881,
CTB-113I20.1, KRT18P51, PANX2, AC010412.1, AC022405.1, AC073869.2, TLE1P1, NBPF12, STIP1P3, DYRK3, RP11-793H13.10, DAND5, RHBDF2, PIK3C3, HYAL6P, POU5F1P5, ZNF746, RP11-288K12.1, RP11-455B2.9, CDK5RAP1, OR4K5, PCNPP2, AC012671.2, GOLGA8DP, LRRC37B,
KAT14, CLEC16A, TADA2B, CD83, FAM162B, AC017078.1, CYP1A1, RP11-114N19.5, RP13-685P2.8, ETV5, PHB1P13, AC004987.9, NINJ1, NUDT19P5, ZNF729, SPTLC2, NECAB2, SLC11A2, WDR87, RP11-736K12.1, SCNM1, BRAP, PCDHB17P, RAB8B, AP1G1,
ABTB3, BANF1P3, NPM1P2, IRAG1, FOXN4, RPS6P2, FAHD2CP, C6orf136, CKM, SEPHS1P4, GLDCP1, RP11-520P18.1, RP1-128O3.5, TFEC, RPS23P6, RP11-1396O13.13, CCNJ, NOTCH2NLA, TANGO6, HAS2, STX11, SPHKAP, CPVL, RASSF7, SAR1B,
PHB1P9, P2RX6, IMPG1, HNRNPA1P69, NFKBIA, CTC-422A18.2, CD300LF, MT2P1, SLC8A3, AC007325.1, PRORP, AC090286.2, ZNF91, CXCL17, GCH1, CCL4L2, RP11-471J7.1, TRBV7-3, UQCC6, LZTFL1, CD274, REL, KANSL1, RPS24P16, TMSB4XP2,
GUCY1B2, HADHAP1, GRB14, CXCL16, BIRC3, NCOA1, EIF4ENIF1, RP11-96C23.12, NFKB1, OR2D3, GPR183, RP11-312J18.3, TNFAIP3, TAF9BP2, TBC1D4, CYTIP, FMNL3, LCMT1, SNX13, FHL3, CTD-2309H9.4, GCSAM, ZBTB39, ALDH5A1, SNRNP27,
SRP54, C19orf18, NBAS, RP1-73A14.1, RP11-644F5.15, IL1B, TRPM7, GAPDHP71, ENPP7P7, FBXL15, RP11-278C7.1, SMAD7, RPL23AP76, CCM2L, BP-21201H5.1, CCDC59, RNASE13, SELL, GFM2, B3GAT3P1, MTND1P32, RP11-208G20.2, AACSP1, PRB3, MGAT4EP,
HMGB3P5, CH507-9B2.1, MYD88, RP5-1021I20.4, GOPC, DDX43P2, FBXO33, RPL27AP8, SPPL2A, ALG11, AC127070.1, METAP1D, YY1AP1, LONRF2P2, RP11-200A13.2, CCDC85C, NFXL1, CDC42SE1, IL1RN, AP1AR, ATG12, AHR, RP11-155N3.4, TIGD7, AC013444.1
